Organism: Homo sapiens
Source: Rat Genome Database disease ontology annotations
Evidence codes: IEP expression pattern

Genes annotated directly (1):
- HIF1A (hypoxia inducible factor 1 subunit alpha): severity, IEP PMID:18431543

Disease: olfactory neuroblastoma
A malignant olfactory neuroblastoma arising from the olfactory epithelium of the superior nasal cavity and cribriform plate. It is uncommon (3% of nasal tumors) and rarely is associated with the production of excess hormones (e.g., SIADH, Cushing Syndrome). It has a high propensity for multiple local recurrences and bony metastases. (From Holland et al., Cancer Medicine, 3rd ed, p1245; J Laryngol Otol 1998 Jul;112(7):628-33)
Identifier: DOID:369
Synonyms: Aesthesioneuroblastoma; aesthesioneuroblastomas; asthesioneuroblastoma; Esthesioneuroblastoma; Esthesioneuroblastomas; esthesioneuroepithelioma
Parent terms: is a olfactory nerve disease; is a malignant olfactory nerve neoplasm; is a neuroblastoma
